Gene set: SW1353
Species: Homo sapiens
Database: Harmonizome dataset CCLE Cell Line Gene CNV Profiles
Set type: cell line
Association: gene-cell line associations by copy number variation of gene across cell lines
Measurement: copy number variation by microarray

Low copy number (27):
EIF4B TMEM44 C6orf118 TMEM44-AS1 GAS6 GAS6-AS1 COTL1 TRIP13 TMEM255B ZNF761 TMEM132B WDR37 DDX3Y OCA2 TBC1D22A DUBR ADCY8 LOC100631378 KCNAB1 IMPA2 CHIA SIRPB1 PCCB FFAR3 NIPA2
PPIAL4E DAZ2
